# hsa-miR-15a-5p (part 4 of 4)

Organism: Homo sapiens
Source: DIANA-TarBase v9

Targets supported by HITS-CLIP, PAR-CLIP, continued:
SKIC2, SKIC8, SKIDA1, SKIL, SLAIN2, SLAMF7, SLC10A3, SLC11A2, SLC12A7, SLC16A1, SLC16A13, SLC16A14, SLC16A2, SLC16A7, SLC20A1, SLC20A2, SLC22A23, SLC22A5, SLC23A2, SLC25A1, SLC25A13, SLC25A17, SLC25A19, SLC25A25, SLC25A29,
SLC25A37, SLC25A38, SLC25A39, SLC25A42, SLC25A43, SLC25A44, SLC25A5, SLC26A11, SLC26A2, SLC26A6, SLC27A4, SLC29A1, SLC29A2, SLC29A3, SLC2A3, SLC2A6, SLC30A1, SLC30A4, SLC30A7, SLC30A8, SLC31A1, SLC33A1, SLC35A2, SLC35A3, SLC35B1,
SLC35B2, SLC35C1, SLC35E1, SLC35E2B, SLC35F6, SLC35H1, SLC38A1, SLC38A2, SLC38A5, SLC38A7, SLC38A9, SLC39A13, SLC39A14, SLC39A3, SLC39A4, SLC39A6, SLC39A9, SLC3A2, SLC44A5, SLC45A3, SLC45A4, SLC49A4, SLC4A2, SLC52A2, SLC5A3,
SLC66A1, SLC66A2, SLC67A1, SLC67A2, SLC6A6, SLC6A8, SLC71A1, SLC75A1, SLC7A1, SLC7A6, SLC9A3, SLC9A6, SLC9A7, SLC9D1, SLF1, SLF2, SLITRK1, SLPI, SLTM, SLU7, SLX4, SMAD1, SMAD2, SMAD3, SMAD4,
SMAD5, SMAP1, SMARCA1, SMARCA4, SMARCAL1, SMARCC2, SMARCE1, SMC1A, SMC2, SMC5, SMCR8, SMDT1, SMG1, SMG5, SMG6, SMG7, SMG8, SMG9, SMO, SMPD4, SMU1, SMYD5, SNAP47, SND1, SNIP1,
SNRNP200, SNRNP48, SNRPB, SNRPB2, SNRPD3, SNTB2, SNU13, SNX11, SNX14, SNX16, SNX18, SNX19, SNX25, SNX3, SNX33, SNX4, SNX5, SNX6, SNX8, SOAT1, SOCS3, SOCS4, SOCS5, SOCS7, SON,
SORBS3, SORL1, SOS1, SOX12, SOX5, SP2, SPAG5, SPARC, SPART, SPAST, SPATA13, SPATA2, SPATS2, SPECC1L, SPEG, SPEN, SPG11, SPG21, SPHK1, SPHK2, SPIN1, SPIN4, SPINT1, SPNS1, SPOCK2,
SPON2, SPOP, SPPL2B, SPPL3, SPRED2, SPRED3, SPRTN, SPRY1, SPRY2, SPRY4, SPRYD4, SPTAN1, SPTBN1, SPTBN2, SPTBN5, SPTLC2, SPTSSB, SPTY2D1, SRCAP, SRCIN1, SREBF1, SREBF2, SRF, SRGAP1, SRGAP2,
SRI, SRP14, SRPK1, SRRD, SRRM1, SRRM2, SRRT, SRSF11, SRSF2, SRSF5, SSH2, SSR3, SSRP1, SSX2IP, ST14, ST3GAL1, ST3GAL3, ST6GALNAC4, STAG1, STAM, STARD10, STARD3NL, STARD7, STAT1, STAT3,
STAT6, STAU1, STC2, STEAP2, STEAP3, STIL, STIM1, STING1, STK11IP, STK17B, STK33, STK38, STK40, STRN3, STRN4, STT3A, STUB1, STX11, STX16, STX3, STX6, STXBP2, STXBP3, STXBP4, STXBP5,
STYX, SUCLG1, SUFU, SUGP2, SULF2, SUMF2, SUOX, SUPT16H, SUPT5H, SUPT6H, SUPT7L, SURF4, SUSD6, SUZ12, SV2A, SWAP70, SYAP1, SYBU, SYDE1, SYDE2, SYMPK, SYN2, SYNCRIP, SYNE1, SYNE2,
SYNE3, SYNGAP1, SYNGR2, SYNGR3, SYNJ1, SYNPO, SYNRG, SYT16, SYT4, SYT5, SYT7, SZT2, TACC2, TADA2B, TAF15, TAF5, TAF5L, TAGLN2, TALDO1, TANC1, TANC2, TANGO6, TAOK1, TAOK2, TAOK3,
TAP1, TAP2, TARDBP, TARS2, TAS1R3, TASOR, TAX1BP1, TBC1D10B, TBC1D12, TBC1D16, TBC1D2, TBC1D20, TBC1D24, TBC1D25, TBC1D9B, TBCCD1, TBCD, TBK1, TBL1X, TBL1XR1, TBL3, TBP, TBPL1, TBX2, TCEAL9,
TCERG1, TCF12, TCF20, TCF25, TCF3, TCIM, TCIRG1, TCP11L1, TCP11L2, TCTA, TCTN1, TCTN3, TDP2, TDRD9, TEAD1, TEAD2, TECPR2, TEDC2, TEF, TENM2, TENM3, TENT2, TENT4B, TEP1, TEPSIN,
TERF2IP, TES, TESMIN, TET1, TEX19, TEX2, TEX264, TFAP2A, TFAP2C, TFAP4, TFCP2, TFDP2, TFE3, TFG, TFPI, TFR2, TFRC, TGFB2, TGFBI, TGFBR1, TGFBR2, TGFBRAP1, TGIF1, TGIF2, THEM6,
THEMIS2, THOC5, THRA, THRAP3, THTPA, THUMPD3, THY1, THYN1, TIA1, TIAM1, TIAM2, TIGD6, TIMELESS, TIMM10B, TIMM44, TIMMDC1, TIMP2, TINAGL1, TIPARP, TJAP1, TJP1, TK1, TK2, TKFC, TKT,
TLE3, TLE4, TLN1, TM2D2, TM4SF1, TM7SF2, TM9SF3, TM9SF4, TMBIM4, TMC6, TMCC1, TMCO4, TMED10, TMED3, TMED4, TMED5, TMED8, TMED9, TMEM100, TMEM101, TMEM127, TMEM129, TMEM134, TMEM145, TMEM147,
TMEM14A, TMEM154, TMEM161B, TMEM181, TMEM192, TMEM198, TMEM201, TMEM203, TMEM205, TMEM209, TMEM218, TMEM219, TMEM222, TMEM248, TMEM259, TMEM263, TMEM265, TMEM33, TMEM35B, TMEM44, TMEM50A, TMEM59, TMEM60, TMEM63A, TMEM63B,
TMEM8B, TMEM94, TMEM97, TMEM9B, TMPPE, TMSB4X, TMTC2, TMUB2, TMX3, TMX4, TNC, TNFAIP1, TNFAIP2, TNFAIP3, TNFRSF10D, TNFRSF1A, TNFRSF21, TNIK, TNIP1, TNK2, TNKS, TNKS2, TNPO2, TNRC18, TNRC6B,
TNS2, TNS3, TOB1, TOB2, TOE1, TOM1, TOM1L2, TOMM20, TOMM6, TONSL, TOP2B, TOPORS, TOR1AIP1, TOR1AIP2, TOR1B, TOR4A, TOX2, TP53BP2, TP53I3, TP53INP1, TPCN1, TPCN2, TPI1, TPRA1, TRA2A,
TRAF2, TRAF3, TRAF3IP2, TRAF4, TRAF5, TRAF6, TRAF7, TRAK1, TRAM2, TRAPPC1, TRAPPC4, TRAPPC5, TRAPPC8, TRIB1, TRIM11, TRIM26, TRIM28, TRIM32, TRIM36, TRIM41, TRIM44, TRIM56, TRIM66, TRIM71, TRIO,
TRIOBP, TRIP10, TRIP12, TRIQK, TRIT1, TRMT1, TRMT10C, TRMT112, TRMT6, TRPC5, TRPM4, TRPM7, TRPS1, TRUB1, TSC1, TSC22D1, TSC22D3, TSEN34, TSFM, TSKU, TSLIG2, TSLIG3B, TSN, TSPAN13, TSPAN14,
TSPAN17, TSPAN18, TSPAN3, TSPAN4, TSPAN9, TSPOAP1, TSPYL1, TSPYL4, TSR2, TSR3, TSSK6, TSTD2, TTBK2, TTC17, TTC19, TTC28, TTC3, TTC33, TTC7B, TTF2, TTI1, TTK, TTL, TTLL4, TTPAL,
TTYH2, TTYH3, TUBA1A, TUBA1B, TUBB, TUBG2, TUBGCP2, TUBGCP4, TUBGCP6, TUFM, TULP4, TUSC1, TUT1, TUT4, TVP23B, TWF1, TWF2, TXLNA, TXLNG, TXNDC11, TXNDC16, TXNDC5, TXNL4B, TXNRD1, TYK2,
U2SURP, UAP1, UAP1L1, UBA1, UBA52, UBA6, UBAC2, UBALD2, UBAP1, UBAP2L, UBE2A, UBE2B, UBE2C, UBE2D1, UBE2D3, UBE2D4, UBE2E2, UBE2G1, UBE2I, UBE2K, UBE2L3, UBE2N, UBE2O, UBE2Q1, UBE2W,
UBE2Z, UBL3, UBN1, UBQLN1, UBQLN4, UBR1, UBR3, UBR4, UBR5, UBR7, UBTD1, UBTF, UBXN1, UBXN2B, UBXN6, UBXN7, UCK2, UCP2, UFD1, UFL1, UFM1, UGGT1, UGT8, UHRF1, UHRF2,
ULK1, UMPS, UNC119B, UNC13A, UNC5A, UNC5B, UPF1, UPF2, UQCR10, UQCRB, UQCRC2, URB1, URB2, URGCP, URM1, UROD, UROS, USF1, USF3, USO1, USP10, USP11, USP16, USP2, USP21,
USP22, USP24, USP34, USP37, USP42, USP46, USP49, USP5, USP53, USP54, USP6NL, USP9X, UTP15, UTP20, UTP25, UTP3, UXT, VAC14, VAMP3, VAMP8, VAPA, VAPB, VARS1, VASH1, VAT1,
VAV2, VCAM1, VCAN, VCP, VCPIP1, VDAC1, VDAC3, VEGFB, VEGFC, VEZF1, VEZT, VGF, VGLL4, VIRMA, VKORC1, VKORC1L1, VLDLR, VMP1, VPS13C, VPS13D, VPS18, VPS28, VPS37A, VPS37C, VPS72,
VRK3, VSIG10, VSIR, VTA1, VTI1A, WAC, WAPL, WARS1, WASF2, WASHC5, WBP1, WBP1L, WDCP, WDFY1, WDFY2, WDR11, WDR13, WDR20, WDR24, WDR3, WDR35, WDR37, WDR4, WDR43, WDR45B,
WDR46, WDR5, WDR53, WDR59, WDR6, WDR62, WDR7, WDR77, WDR83OS, WDSUB1, WDTC1, WFS1, WHAMM, WIPF2, WIPI2, WIZ, WLS, WNK1, WNT2B, WRNIP1, WSB1, WSB2, WTIP, WWP2, WWTR1,
XIAP, XIRP2, XKR6, XKR8, XPNPEP1, XPO1, XPO6, XPO7, XPOT, XPR1, XRCC5, XRCC6, XRN1, XRN2, XYLT2, YAF2, YAP1, YARS1, YIF1A, YIPF3, YIPF4, YIPF5, YIPF6, YJU2, YKT6,
YLPM1, YME1L1, YTHDC2, YTHDF1, YWHAB, YWHAE, YWHAG, YWHAQ, YWHAZ, YY1, ZBED1, ZBED4, ZBED6, ZBTB10, ZBTB11, ZBTB20, ZBTB21, ZBTB22, ZBTB34, ZBTB37, ZBTB39, ZBTB4, ZBTB40, ZBTB41, ZBTB43,
ZBTB44, ZBTB47, ZBTB5, ZBTB6, ZBTB7A, ZBTB7B, ZC3H10, ZC3H12C, ZC3H4, ZC3H6, ZC3H7B, ZC3H8, ZC3HC1, ZCCHC14, ZCCHC2, ZCCHC24, ZCCHC3, ZDHHC13, ZDHHC17, ZDHHC18, ZDHHC21, ZDHHC23, ZDHHC5, ZDHHC6, ZDHHC7,
ZDHHC8, ZDHHC9, ZER1, ZFAND5, ZFAND6, ZFHX3, ZFHX4, ZFP1, ZFP36L1, ZFP36L2, ZFR, ZFTRAF1, ZFX, ZFYVE16, ZFYVE26, ZGPAT, ZHX3, ZIC5, ZKSCAN1, ZKSCAN3, ZMAT2, ZMIZ1, ZMIZ2, ZMYM2, ZMYM4,
ZMYND8, ZNF106, ZNF12, ZNF121, ZNF148, ZNF207, ZNF219, ZNF224, ZNF254, ZNF263, ZNF267, ZNF277, ZNF281, ZNF282, ZNF292, ZNF317, ZNF318, ZNF319, ZNF320, ZNF326, ZNF335, ZNF33A, ZNF346, ZNF362, ZNF365,
ZNF384, ZNF408, ZNF410, ZNF423, ZNF431, ZNF436, ZNF445, ZNF451, ZNF460, ZNF462, ZNF469, ZNF503, ZNF507, ZNF512B, ZNF513, ZNF514, ZNF516, ZNF518B, ZNF555, ZNF562, ZNF574, ZNF585B, ZNF592, ZNF597, ZNF608,
ZNF609, ZNF618, ZNF619, ZNF623, ZNF629, ZNF639, ZNF646, ZNF655, ZNF672, ZNF680, ZNF687, ZNF691, ZNF697, ZNF703, ZNF706, ZNF708, ZNF711, ZNF721, ZNF740, ZNF746, ZNF747, ZNF771, ZNF775, ZNF776, ZNF777,
ZNF778, ZNF805, ZNF827, ZNF844, ZNF865, ZNFX1, ZNHIT1, ZNHIT6, ZNRD2, ZNRF2, ZNRF3, ZPR1, ZRANB1, ZSCAN22, ZSCAN25, ZSCAN31, ZSCAN9, ZSWIM1, ZSWIM3, ZSWIM4, ZW10, ZXDA, ZXDC

Targets supported by HITS-CLIP, PAR-CLIP, RNA-Seq (240):
NPTN, TARBP2, MAP2K3, PAQR5, PPRC1, PPT1, TMEM109, C8orf58, PTGS2, PANX1, CHORDC1, ICMT, SLCO4A1, LIPG, KCMF1, SCAMP3, PIP4K2C, KIF3B, PGAP6, SLC39A1, PTPRJ, SLC15A4, NCS1, SUN2, FCF1,
SPRYD3, STIP1, UBE4A, IGF2R, COPS7B, PITPNM3, SLC41A2, MMS19, MRPL20, TIMM22, PNPLA6, MAPK1IP1L, CCND3, SLC7A2, CSDE1, PPIF, TMBIM1, MORF4L1, PDZD8, ZDHHC4, ARHGDIA, SMURF2, MOB4, NRBP1, IL6ST,
EGFR, PLSCR4, SFXN1, IER3, PHLDA1, GSTCD, ELOVL5, HSPA1B, HSPBP1, ENTPD4, ATF6, SYPL1, LUZP1, CRIM1, CLCN5, SUPV3L1, KDSR, FERMT2, PDGFA, NACC1, WBP11, CTDSP1, ASNS, C11orf24, COP1,
DCAF7, HEATR1, PRR11, GFPT2, EMC6, UBE2E1, PLPP1, ANXA11, NFE2L3, TMEM43, USP25, SINHCAF, SOCS6, EPHA2, IL11, HAS2, CERK, PERP, SDC4, UBFD1, SLC5A6, ERG28, CBX6, KIF21A, ENTPD6,
STK38L, TACC1, TLK1, SMPD1, PPP6C, ELOVL1, PDLIM5, GLS, SPTLC1, ATG9A, WWP1, NR2F6, ZYX, TTLL12, SSU72, SNCG, TMEM250, SLC39A10, DPAGT1, PDE3B, IL7R, AMER1, IP6K1, CNOT11, TMEM245,
WDR75, ATXN7L3B, ITGA5, INPP1, PLK3, SLC2A1, FASN, CYB561A3, FYRD1, RARS1, PIEZO1, ANLN, DNAJC5, ODC1, SGMS2, SLC25A22, WASHC4, MIGA1, SLC9A1, LYPLA2, MYADM, MAIP1, SERPINE1, EIF5, GALNT7,
TBC1D13, ZDHHC12, PRRC2C, TMEM184B, CYP1B1, EMB, CCNG1, GARS1, PABPC4, SLC1A5, GET4, IPPK, SNX12, VMA21, NOTCH3, KCNN4, DESI1, PON2, CA12, ANKRD52, ARHGAP5, ADSS2, PLEKHB2, SRPRB, MRPS2,
CHPT1, SLC35A4, SLC35D1, AVL9, EFNB2, POMK, LIN7C, STAMBPL1, CYB561, SEL1L3, ISOC1, CDV3, MCFD2, UBE4B, TNIP2, ENC1, CRYBG1, AMIGO2, KLHL26, CDK6, ATXN7L3, SOWAHC, CDC37L1, PPP1R11, CSNK1G2,
TFPI2, SPCS3, SEMA3F, TNFRSF12A, ATP2B1, ANKIB1, PNP, ERLIN2, TNPO3, NAA15, SLC19A1, TMUB1, PHF19, DOLPP1, SLC6A9, MAP4, UBE2R2, BZW1, CARD10, BCL9, FURIN, MFSD12, MTPN, TMEM87A, MPZL3,
VTI1B, ABI2, RAB11FIP2, SLC16A3, CPD, ITGA2, CHTF8, TNFSF9, RNF149, REXO1, STX1A, SEPTIN2, RBMS1, DSEL, CDK17

Targets supported by HITS-CLIP, PAR-CLIP, RNA-Seq, qCLASH (40):
- MTCH2 (mitochondrial carrier 2)
- RPS6KA3 (ribosomal protein S6 kinase A3)
- MCU (mitochondrial calcium uniporter)
- USP15 (ubiquitin specific peptidase 15)
- TPM3 (tropomyosin 3)
- CDS2 (CDP-diacylglycerol synthase 2)
- KPNA3 (karyopherin subunit alpha 3)
- STK35 (serine/threonine kinase 35)
- GFPT1 (glutamine--fructose-6-phosphate transaminase 1)
- CDC27 (cell division cycle 27)
- NUP50 (nucleoporin 50)
- ALG3 (ALG3 alpha-1,3- mannosyltransferase)
- VPS25 (vacuolar protein sorting 25 homolog)
- YRDC (yrdC N6-threonylcarbamoyltransferase domain containing)
- MT2A (metallothionein 2A)
- FAM91A1 (family with sequence similarity 91 member A1)
- FOXK1 (forkhead box K1)
- CDC25A (cell division cycle 25A)
- EIF1AX (eukaryotic translation initiation factor 1A X-linked)
- PSAT1 (phosphoserine aminotransferase 1)
- PAPPA (pappalysin 1)
- SUCO (SUN domain containing ossification factor)
- SRPRA (SRP receptor subunit alpha)
- DCP2 (decapping mRNA 2)
- COX10 (cytochrome c oxidase assembly factor heme A:farnesyltransferase COX10)
- ENTPD7 (ectonucleoside triphosphate diphosphohydrolase 7)
- RNF138 (ring finger protein 138)
- SLC7A5 (solute carrier family 7 member 5)
- ARL2 (ARF like GTPase 2)
- PPIL1 (peptidylprolyl isomerase like 1)
- ABCF2 (ATP binding cassette subfamily F member 2)
- CCND1 (cyclin D1)
- HSP90AA1 (heat shock protein 90 alpha family class A member 1)
- UHMK1 (U2AF homology motif kinase 1)
- MRPL3 (mitochondrial ribosomal protein L3)
- TNPO1 (transportin 1)
- ELL2 (elongation factor for RNA polymerase II 2)
- ISG20L2 (interferon stimulated exonuclease gene 20 like 2)
- MT1E (metallothionein 1E)
- PSMD7 (proteasome 26S subunit, non-ATPase 7)

Targets supported by HITS-CLIP, PAR-CLIP, qCLASH (295):
ACP2, ACVR1B, ACVR2B, ADH5, AFG3L2, AGFG1, AGL, AGO2, AGO3, AHSA1, AIFM2, ANKRD17, AP2S1, APH1A, ARHGAP32, ARHGEF12, ARID5B, ARL3, ARL8A, ARL8B, ASPM, ATP2C1, ATP5F1B, ATP6V0E1, ATRX,
BAZ1B, BCL7A, BICC1, BLTP2, BNIP3, BOLA3, BRIX1, BTF3, BTG2, CAND1, CAPZA1, CARMIL1, CASC3, CBX4, CCDC50, CCDC6, CCDC88C, CHAC1, CHD1, CHD4, CHMP4B, CIP2A, CLTC, COA7, COL27A1,
COX5A, CSNK1D, CTSA, CWF19L1, DCAF10, DCAF5, DIP2C, DIS3, DOCK10, DR1, DSTYK, E2F5, ECPAS, EEF1G, EGLN2, EGR1, EHMT1, EID1, EIF3L, EIF3M, EMC4, EMC7, ENSG00000254692, EPG5, ERGIC3,
ESYT1, ETFA, FAM120C, FAM43A, FBXO21, FEM1B, FLNA, FLOT2, FOSL1, FOSL2, FREM2, FZD6, G6PC3, GGNBP2, GLO1, GMFB, GMPS, GNAI3, GNS, GOLGA2, GOT2, GPHN, GSK3B, GSTP1, HACD3,
HSDL2, HSPA8, HSPA9, IFT70B, IGSF8, INTS4, IPO7, IPO8, IPO9, ITGB4, JUNB, KDM2A, KLHDC10, KMT2A, KMT2C, KPNB1, LAMP1, LEMD3, LETM1, LMNB1, LRP12, LRRC1, LRRC59, LTBP1, LTN1,
MACF1, MAP1S, MAPK1, MARCHF6, MATCAP2, MCL1, MDM2, MED1, MIDN, MINK1, MLLT1, MMADHC, MON1B, MOV10, MRPS15, MT-CO1, MTREX, MYBL1, MYC, MYO5A, MYO5B, MYOF, NAA30, NF2, NFE2L1,
NHLRC2, NISCH, NOL4L, NOMO1, NPLOC4, NRDC, NSMF, NUAK2, NUCKS1, PABPC1, PAN3, PANK3, PARN, PATL1, PDK3, PDPK1, PEDS1-UBE2V1, PFN1, PGD, PIGB, PIGO, PITPNA, PKD1, PLP2, PLRG1,
POLR2L, POLR3C, PPM1G, PPME1, PPP1R12A, PPP2R2D, PRKACA, PRKAR2A, PRPF8, PRPS2, PRR12, PRUNE1, PSMB2, PSMD2, PTPN23, PXN, RAB11FIP1, RAB1B, RANBP2, RAP1GDS1, RBFOX2, RBMS2, RCC1L, RCOR1, RECK,
RHOBTB3, RIMOC1, RNF213, RNF43, RNPS1, RPL13A, RPL5, RPL8, RPRD2, RPS2, RPS6, RRAGA, RRM2B, RSF1, RTCB, RTN3, SDC2, SECISBP2, SEPTIN9, SFT2D2, SGK1, SGPP2, SGSH, SHISA4, SIK2,
SLC17A5, SLC19A2, SLC35F5, SLC44A1, SLC44A2, SLC4A7, SLC50A1, SLIT2, SLK, SLMAP, SMAD7, SMARCA5, SMARCAD1, SMARCD2, SMC3, SMURF1, SNRNP40, SP3, SP4, SPR, SREK1, SRM, SSH1, STT3B, SUCLA2,
TAF4, TASOR2, TCF7, TCP1, TDG, TET3, TGM2, THBS1, TIAL1, TICRR, TM7SF3, TMED7, TMEM167A, TMEM167B, TMEM183A, TMEM185B, TMEM214, TOMM70, TRAP1, TRIP6, TRPC4AP, TSC22D2, TSLIG3A, TUBB4B, TXNIP,
U2AF2, UACA, UBE3C, USP12, VIM, VMA12, VPS4A, WDR19, WDR26, WDR36, WNK2, WWC1, YOD1, YTHDC1, YTHDF2, ZBTB33, ZC3H15, ZFP36, ZFP91, ZRANB2

Targets supported by HITS-CLIP, RNA-Seq (73):
COMMD3-BMI1, ABCF2-H2BK1, PLBD2, UBASH3B, SLC9A8, CLOCK, HMBOX1, UBE2V1, KCTD5, MLLT11, FGFR4, POLR3B, JUN, DIXDC1, F8A3, TOMM34, LGR5, RTL8B, MAP7D2, IFIT1, TAF13, ADRA2A, SPAG7, CACHD1, CASK,
SPDL1, ARHGAP18, CACNA2D1, ATF3, TRIB3, UBE2S, FERMT1, SLC12A2, AQP1, ATF5, EIF4E, NTN4, YIPF2, DCLK1, MRPL1, TMTC3, TIMP4, LRIG1, KCTD16, YIF1B, NT5E, KCNJ12, FAM171A1, IFRD1, EMP1,
ZFAND2A, ABHD10, KLF4, DENR, SSTR1, TPRG1L, INTS5, FSTL4, UNKL, ASDURF, SPSB1, RAB30, LMO7, DTD2, JAG1, INPP5A, SNAI1, ANPEP, KLC2, PPT2, VASN, SRP72, TLL1

Targets supported by HITS-CLIP, RNA-Seq, qCLASH (8):
- AHCYL2 (adenosylhomocysteinase like 2)
- EPHB2 (EPH receptor B2)
- AK4 (adenylate kinase 4)
- SH3BGRL2 (SH3 domain binding glutamate rich protein like 2)
- DUS4L-BCAP29 (DUS4L-BCAP29 readthrough)
- RSPO3 (R-spondin 3)
- CYP2S1 (cytochrome P450 family 2 subfamily S member 1)
- EPDR1 (ependymin related 1)

Targets supported by HITS-CLIP, qCLASH (87):
ANKRD13C, ARID4B, ASAP2, ATP11C, ATP2C2, BRK1, BUB1, CCDC80, CDC16, CDCA7L, CEP76, CHIC1, CIB1, CISD2, CLDN1, COL4A1, COPB2, COPS3, COXFA4, DDX3Y, DEK, DMXL2, DNAJC10, DYNC1LI2, DYNLT1,
DYSF, EDEM3, ENSG00000261147, ENSG00000267120, ENSG00000284946, ENSG00000285238, ENSG00000289503, FHOD3, FLAD1, FMR1, FOXO3, GANC, GPX1, GSPT1, H2AC19, H3C3, HBEGF, HMGB2, HNRNPA3, HS2ST1, IGFBP3, LRCH1, LSM4, MACO1, MAGI3,
MINDY2, MT-ND5, NAV2, NBEA, NBEAL1, NEMF, NPEPPS, NSUN2, NUAK1, NUP85, PAPSS2, PBX3, PDXDC1, PLCG2, PLEKHG4, PM20D2, RBMS3, RNF181, SENP3-EIF4A1, SHISA2, SLC44A3, SLC71A2, SMARCC1, SMS, SNX27,
ST13, STC1, THOC2, TMEM178B, TMF1, TPT1, TSC2, UQCR11, USP45, XPC, YBX1, ZNF181

Targets supported by Luciferase Reporter Assay, PAR-CLIP, Western Blot (1):
AKT3

Targets supported by PAR-CLIP (948):
ABCF3, ABRAXAS2, AC253536.7, ACOT6, ADAM15, ADAMTS20, ADAP2, ADAT3, ADCY10, ADIRF, ADM2, ADM5, ADORA2A, AEBP2, AHR, AICDA, AIF1L, AK2, AKAP17A, AL035425.2, AL590132.1, ALAS2, ALKBH7, ALOXE3, ALYREF,
ANAPC5, ANKEF1, ANKLE1, ANKRD13B, ANO5, ANO8, ANP32A, ANTKMT, AOC2, ARC, ARHGAP24, ARHGAP4, ARHGAP45, ARHGEF16, ARHGEF2, ARHGEF5, ARID3A, ARMC6, ARMC7, ASB11, ATAD3A, ATAD3B, ATP5F1C, ATP5F1D, ATP5MC2,
ATP5MF, ATXN2, ATXN7-1, AVIL, AZIN1, B3GALT6, B4GALT1, BAAT, BACC1, BAP1, BBLN, BBS9, BCAR3, BCCIP, BCL2L1, BCL2L11, BCOR, BCS1L, BET1, BLCAP, BLOC1S6, BMPR1A, BOD1, BRAT1, BRI3,
BSCL2, BST2, BTBD2, BTLA, BTN3A3, BUB1B, C11orf58, C12orf57, C12orf76, C15orf40, C19orf48P, C1orf210, C1orf216, C1QTNF6, C20orf96, C21orf58, C21orf91, C2orf42, C5AR1, C8orf76, C8orf90, C9orf72, CA4, CACNA1I, CACNB3,
CADM1, CALHM3, CAPN10, CAPS, CAPZA2, CARD9, CASP8, CASP8AP2, CAV2, CBARP, CBFB, CBX8, CCDC102B, CCDC198, CCDC32, CCDC34, CCDC43, CCDC63, CCDC9B, CCN1, CCNB1, CCNG2, CCNK, CCNP, CCNQ,
CCR3, CCR5, CD180, CD200R1, CD209, CD300A, CD302, CD3E, CD58, CD68, CD70, CD80, CD86, CDADC1, CDC14A, CDC37, CDC42EP4, CDC50B, CDCA5, CDH18, CDH24, CDK1, CDK2AP2, CDR2, CEACAM1,
CEBPZOS, CEP170B, CEP19, CEP44, CFL1, CGAS, CHD1L, CHML, CHRNA7, CHRNB3, CHURC1, CIROP, CISD3, CKAP4, CLDN11, CLDN15, CLDN7, CLDND1, CLN6, CLNS1A, CLSPN, CMAS, CMTM1, CMTM7, CNGA2,
CNIH4, CNKSR1, CNN2, CNOT3, CNTROB, COG8, COL9A1, COMMD1, COMMD10, COMMD4, COMMD7, COPZ1, COQ10A, COX6B2, CPO, CRAT, CRCT1, CREBZF, CRIP2, CRK, CRTC2, CRYBG3, CRYZ, CSK, CSNK2A2,
CTPS1, CTU1, CUL9, CWC15, CXCR5, CXorf38, CYC1, CYREN, CYSTM1, CYTH2, DAB2, DACT2, DCAF4L1, DCBLD1, DCLRE1B, DCTPP1, DCXR, DDX39A, DDX39B, DDX47, DECR2, DEF6, DGAT2, DHH, DHPS,
DHRS12, DIPK2A, DIRC1, DKC1, DNAAF3, DNAH10, DNAJC16, DNAJC9, DNAL1, DNASE2, DPH6, DPT, DRC7, DSC3, DSE, DSTN, DTNB, DUOXA2, EFCAB13, EIF2AK2, EIF4A3, EIF4H, ENO3, ENSA, ENSG00000204422,
ENSG00000256100, ENSG00000274874, ENTPD1, ENTPD5, ENTR1, EPHB6, EPS15L1, ETFRF1, EVA1B, EXOC7, EXOSC8, EXPH5, FAAP20, FAM117A, FAM161A, FAM167A, FAM169A, FAM174B, FAM184A, FAM209B, FAM53C, FAM76A, FAM78A, FAM81A, FASTK,
FBXL6, FBXO2, FBXW8, FDXACB1, FGD1, FGF18, FGFBP1, FHL3, FIGN, FKBP11, FKBP1C, FKBP3, FLVCR2, FMC1, FOXK2, FOXM1, FPGS, FRG1, FRMD4A, FSBP, FTCDNL1, FYTTD1, FZD10, GABRQ, GADD45B,
GADD45GIP1, GAL3ST1, GALNTL6, GCLC, GCNT3, GDPD3, GFI1, GFOD2, GIPC1, GJA3, GJB3, GLA, GMIP, GNAT1, GNB3, GOLGA8B, GOSR2, GPAM, GPATCH2, GPR183, GPR84, GPX8, GREM2, GRK6, GRPEL2,
GSK3A, GSTK1, GTPBP2, GTPBP6, GUCA1B, H3C12, H3C7, HAMP, HAPLN3, HAS3, HBE1, HBS1L, HCFC1R1, HDDC2, HDDC3, HDGF, HDIP1, HENMT1, HIF3A, HINT1, HIST1H3C, HIST2H2AA3, HIST2H2AA4, HLA-DMA, HLA-DQA1,
HMGCL, HMGCR, HNRNPCL3, HNRNPH3, HNRNPU, HOXA10, HOXA13, HOXB13, HOXB5, HOXB7, HOXC13, HOXD13, HPGD, HS3ST1, HS3ST3A1, HSBP1, HSPA13, HTATIP2, HTRA2, HVCN1, HYAL3, ID2, IFFO1, IFI44L, IFNGR2,
IGF2BP2, IGFBPL1, IL12RB2, IL21R, IL4I1, IMPDH2, INAVA, INHBA, INPP4B, INPP5E, INSM2, IRX2, ITGA3, ITGB1, ITPRIP, JADE3, JCAD, JMJD1C, JRK, KCNC3, KCNC4, KCNH3, KCNJ14, KCNJ5, KCNN1,
KCNN2, KCNV2, KCTD1, KCTD14, KCTD2, KCTD7, KDELR2, KIF12, KIFC2, KIFC3, KLC1, KLF13, KLF16, KLHL14, KLHL21, KLHL28, KMT2E, KPNA2, KRT19, KRTAP12-4, KRTAP4-1, KRTAP4-4, KRTAP5-9, KRTCAP2, KSR1,
L2HGDH, LAMP3, LBH, LCE3A, LCN10, LCORL, LDOC1, LENEP, LENG9, LGI4, LGR6, LIF, LIMA1, LIMD1, LINGO1, LITAF, LMAN2, LRP3, LRRC8C, LRRC8E, LRWD1, LSM2, LTA, LUC7L, LUC7L2,
LY9, MACC1, MAGEA3, MAGEA6, MAGEB1, MAK16, MAL2, MAN1B1, MANSC4, MAP1LC3B, MAP3K13, MAPK4, MAPKAPK3, MARCHF9, MARK4, MARVELD3, MBD1, MBD3, MBP, MCAM, MCOLN2, MEAK7, MECP2, MED21, MED6,
METTL13, METTL21A, METTL3, MEX3C, MFAP3, MGST3, MIB1, MIGA2, MKRN3, MKX, MMP10, MMP24OS, MOB1B, MOB2, MOK, MPHOSPH6, MRPL19, MRPL21, MRPL37, MRPL49, MRPL51, MRPS25, MRTO4, MS4A1, MSANTD4,
MSMP, MSN, MT1X, MTFR2, MTIF3, MTNAP1, MUC4, MUC5B, MUS81, MXD1, MXD3, MXRA8, MYEOV, MYLK3, MYO15A, MYO1G, N4BP1, NAA20, NABP2, NACA, NAF1, NAXD, NBPF1, NCK2, NCMAP,
NCSTN, NDE1, NDEL1, NDUFA11, NDUFAF6, NDUFS2, NFKBIA, NHSL1, NIPAL1, NKIRAS2, NKX1-2, NKX2-1, NLRP1, NLRP10, NMU, NPR1, NPW, NPY1R, NR1I2, NR5A1, NREP, NRG1, NTAQ1, NUCLEOLIN, NUDC,
NUDCD1, NUDT8, NUF2, NUP54, NXF1, OAS1, OAS2, OGFR, OOEP, OR52I2, ORAI1, OSBPL2, OSR2, OTOP2, OTUD4, P2RY10, P2RY8, PA2G4, PABPC4L, PAK3, PAK6, PALD1, PAQR7, PARD6B, PARD6G,
PARP1, PARP10, PARP16, PATZ1, PAX6, PBDC1, PCLAF, PCSK5, PCYT1A, PDE4D, PDE8B, PDK1, PDLIM7, PDRG1, PDSS1, PHF7, PI3, PI4K2B, PIDD1, PIF1, PIGC, PIGL, PIK3C2A, PIK3CD, PIP5KL1,
PISD, PLCB2, PLCD3, PLCXD2, PLK1, PNMA5, PNPLA5, POFUT2, POLA2, POLD3, POLD4, POLR1G, POLR2A, POLR2G, POLR3E, POP5, POR, POU4F3, PPP1CA, PPP3R1, PRCC, PRDM1, PRDM10, PRDM11, PRG4,
PROCR, PRODH2, PRPF19, PRPS1, PRSS56, PSMD13, PTPN2, PTPRS, PTTG1, PUS1, PUS10, PUSL1, PYM1, QRFPR, QRSL1, QTRT1, QTRT2, RAB11A, RAB11FIP5, RAB13, RAB15, RAB24, RAB3D, RAC2, RAD9A,
RANBP1, RARS2, RASAL3, RASGRP4, RASSF3, RBL2, RBM3, RBM38, RBM4, RBPJ, RECQL4, RELB, RFLNB, RFNG, RHBDD1, RHEBL1, RIMKLB, RIN3, RIOK2, RMI2, RNASEK-C17orf49, RND3, RNF111, RNF187, RNF38,
RNF7, ROR2, RPL10, RPL15, RPL18, RPL22, RPL28, RPL7A, RPLP2, RPP25, RPRD1B, RPS12, RPS13, RPS29, RPS6KA1, RPS9, RRBP1, RRP7A, RSPH9, RTL8A, RUNX1, RUNX3, RYK, S100A14, S1PR1,
SACK1A, SARM1, SAT2, SBF1, SCARB1, SDE2, SDF2, SECTM1, SELENOS, SEPTIN11, SERTAD2, SFPQ, SFSWAP, SGO1, SGTA, SH2D3A, SH3GL1, SH3PXD2B, SHROOM1, SIGIRR, SIGMAR1, SIX2, SKIC3, SLAMF1, SLC12A9,
SLC16A5, SLC18A3, SLC22A31, SLC23A1, SLC25A20, SLC25A3, SLC25A33, SLC27A1, SLC30A10, SLC35F2, SLC35G1, SLC36A2, SLC37A4, SLC39A7, SLC47A1, SLC4A5, SLC6A16, SLC6A19, SLC7A4, SMAGP, SMAP2, SMARCB1, SMIM29, SMIM7, SMTN,
SMUG1, SNAPC2, SNAPC4, SNAPC5, SNRK, SNX9, SOCS2, SORD, SOWAHB, SOX4, SP100, SPACA9, SPATA2L, SPATS2L, SPINDOC, SPINK2, SPINT2, SPMIP8, SPRING1, SPRR2D, SREK1IP1, SRSF9, SSPN, SSPOP, SSR1,
ST3GAL2, STAG2, STAMBP, STMN1, STMN3, STPG2, STRADB, STRIP1, STX12, SUGP1, SURF6, SUV39H1, SVIP, SWSAP1, SYS1, SYVN1, SZRD1, TAB2, TACO1, TAF1D, TBC1D31, TBC1D5, TBC1D8, TBCK, TBKBP1,
TBX18, TDRP, TEAD4, TECR, TELO2, TENT5A, TERF1, TESK2, TFB2M, TFDP1, TFPT, TGFB1, THAP6, TIFA, TIGAR, TIMM9, TINCR, TJP2, TLR10, TMBIM6, TMC4, TMEM107, TMEM123, TMEM132A, TMEM132E,
TMEM139, TMEM165, TMEM18, TMEM185A, TMEM190, TMEM200A, TMEM200B, TMEM216, TMEM238, TMEM25, TMEM258, TMEM269, TMEM39B, TMEM41A, TMEM53, TMEM70, TMEM86B, TMPRSS3, TMPRSS6, TMX2, TNFAIP8, TNFRSF18, TNIP3, TNK1, TNRC6A,
TOGARAM2, TOMM5, TOP6BL, TP53I11, TP73, TPM2, TRIM14, TRIM25, TRIM29, TRIM39-RPP21, TRIM4, TRIM54, TRIM58, TSEN54, TSPAN33, TSTD1, TTC14, TTC5, TTC7A, TTLL10, TUBA1C, TUSC3, TXNRD2, TYMP, TYW2,
TYW3, UBC, UBE2D2, UBE2E3, UFC1, UMOD, UNG, USF2, USP18, USP44, UTF1, UTP4, VASP, VCF1, VCPKMT, VMA22, VOPP1, VPS26C, VPS37B, VPS51, VWA7, WDR12, WDR81, WDR82, WDR90,
WFDC1, XRCC3, XRRA1, YARS2, ZBED5, ZBTB3, ZBTB38, ZC3H12A, ZC3HAV1, ZDHHC24, ZFPM1, ZFYVE28, ZKSCAN2, ZNF136, ZNF200, ZNF212, ZNF217, ZNF286A, ZNF324, ZNF391, ZNF397, ZNF419, ZNF429, ZNF468, ZNF506,
ZNF510, ZNF551, ZNF587, ZNF605, ZNF621, ZNF626, ZNF628, ZNF670, ZNF678, ZNF689, ZNF707, ZNF717, ZNF737, ZNF75A, ZNF774, ZNF800, ZNF81, ZNF814, ZNF850, ZNF880, ZSCAN2, ZSCAN23, ZSCAN30

Targets supported by PAR-CLIP, RNA-Seq (32):
- SLC36A1 (solute carrier family 36 member 1)
- ANAPC13 (anaphase promoting complex subunit 13)
- AREL1 (apoptosis resistant E3 ubiquitin protein ligase 1)
- CMTM3 (CKLF like MARVEL transmembrane domain containing 3)
- RASSF8 (Ras association domain family member 8)
- SQSTM1 (sequestosome 1)
- PLPP3 (phospholipid phosphatase 3)
- PSMB5 (proteasome 20S subunit beta 5)
- DNAJB4 (DnaJ heat shock protein family (Hsp40) member B4)
- SEMA3A (semaphorin 3A)
- CDK4 (cyclin dependent kinase 4)
- C2orf69 (chromosome 2 open reading frame 69)
- CLDN12 (claudin 12)
- ATP13A3 (ATPase 13A3)
- AP1S3 (adaptor related protein complex 1 subunit sigma 3)
- FOSB (FosB proto-oncogene, AP-1 transcription factor subunit)
- PAFAH1B2 (platelet activating factor acetylhydrolase 1b catalytic subunit 2)
- HSPA5 (heat shock protein family A (Hsp70) member 5)
- CLDN4 (claudin 4)
- EREG (epiregulin)
- PHACTR2 (phosphatase and actin regulator 2)
- SELENOI (selenoprotein I)
- RCE1 (Ras converting CAAX endopeptidase 1)
- SUMO3 (small ubiquitin like modifier 3)
- CSNK2A3 (casein kinase 2 alpha 3)
- RTN4 (reticulon 4)
- PDP1 (pyruvate dehydrogenase phosphatase catalytic subunit 1)
- IPO4 (importin 4)
- VCL (vinculin)
- PID1 (phosphotyrosine interaction domain containing 1)
- TXN2 (thioredoxin 2)
- THUMPD1 (THUMP domain 1 NAT10 acetyltransferase adaptor)

Targets supported by PAR-CLIP, qCLASH (6):
GALNT5 RABL3 MTMR2 PPP1R8 SRGAP2C CCAR1

Targets supported by RNA-Seq (24):
ZNF787 FOXL1 F8A2 SERPINB5 ZNF143 STAC CA2 CDKN1C B4GALNT1 EPGN RRAS2 NAE1 NMD3 ETV4 RASSF9 F3 BMERB1 OIP5 LRRC75A RIGI GPAT3 AMMECR1 DYNLT3 CCDC59

Targets supported by qCLASH (30):
ABCC2 ANKRD2 ATP5MG C18orf54 C9orf85 CASP4 CLTA ENSG00000283228 EXOSC1 FTL GSG1 KRT23 LYZ MGST2 MORC4 MT-ATP6 MT-CO2 MT-CO3 MT-ND1 MT-ND4 MT-ND4L NCBP2 PRXL2C RBM41 RPL10L
RPL11 RPS18 RPS28 SLC15A2 ZNF138
